# ESR1 (estrogen receptor 1)

Organism: Homo sapiens
Source: ChEA3, Enrichr query co-occurrence library
Content: the 300 genes that most often appear with the factor in gene lists submitted for enrichment analysis

Co-occurring genes (298):
NCOA3, AKR1B1, MYC, CCND1, FOS, EGFR, BCL2, CDKN1A, PTP4A3, JUN, TP53, GATA3, EGR1, IGF1R, IGF1, DLEC1, SMAD3, NR3C1, PPARG, RUNX1, HIF1A, BHLHE40, PIK3R1, KLF4, STAT3,
AURKB, VEGFA, THBS1, DDR2, CXCL10, STAT1, PXDN, FN1, IRS1, CD44, MYB, PTGS2, FZR1, MET, BCL6, ETS1, CXCL12, SGK1, FGFR1, AKT1, PGR, PTEN, FOXO1, IGFBP5, HSP90AA1,
CEBPB, FOXO3, RXRA, CDK6, ERBB4, CAV1, RORA, CTNNB1, TGFBR2, ABCA1, PRKCA, MAPK1, ATF3, BRCA1, CYP1B1, LRIG1, RARA, TINAGL1, MMP2, CADM1, TXNIP, CHEK2, FOXA1, CCN2, HHAT,
APP, MDM2, PCDHB16, CDK1, GFRA1, TCF7L2, NFKB1, KCNMA1, EPAS1, FGFR2, XBP1P1, NTRK2, EP300, ZBTB16, PDPK1, NR2F2, MAPT, CLU, NFIA, THRB, GREB1, SERPINE1, ERBB3, FOXP1, GHR,
GDF15, SRC, C3, COL1A1, ERBB2, NOTCH1, PSMA7, KIT, IGFBP3, HOOK2, SOCS2, MEF2C, NFIB, PDGFRA, ESR2, TRPS1, RET, GSK3B, NRIP1, CREB1, BTG2, FYN, VDR, PLPPR3, CREBBP,
RHOB, LDLR, SYNE1, SOX9, GSN, ABAT, MMP9, MECOM, RB1, PRNP, MAFB, PDE4D, SP1, IGFBP4, SERPINB8, CD36, KLF6, PPARGC1A, NRG1, MME, ZFHX3, ID2, YWHAZ, PBX1, VCAM1,
ARID5B, CXCR4, SREBF1, VAV3, PKN1, IRS2, DCN, SMARCA2, RUNX2, MITF, E2F1, CEBPA, NFKBIA, ATXN1, STC2, HDAC9, GNAS, MRTFA, CCND2, SLC7A2, TGM2, DDIT4, CTDSP2, TGFB2, PPARA,
CD9, IRF1, PDE4B, KDR, EGR2, ZBTB20, LEF1, DUSP12, IL6, FANCA, FLT1, NRP1, TOP2A, NR4A1, IL1B, ANK1, NRCAM, TIMP3, EBF1, CEBPD, NCOR2, GJA1, ETS2, ITPR1, JARID2,
SULF2, LPL, GRB10, AHR, NR4A2, EGR3, PDGFRB, TGFB1, FOSL2, HSPA8, KRT18, CDH2, SOCS3, TGFBR3, CDKN1B, VIM, HSPB1, IL6ST, NDRG1, SMAD2, GATD3, LIFR, ALCAM, AHNAK, HDAC4,
FGFR3, TFRC, RARB, SOX2, NFE2L2, CXXC1, ABCB1, CELSR1, PRKCB, PRDM1, FASN, PRKCSH, LPAR1, LPP, TNS1, ACTB, ESRRG, FLNB, SORBS2, TBX3, MAP3K1, SEMA3C, EZH2, FHL2, ANK3,
SMAD7, ANXA1, BMP7, MPP2, INPP4B, JUNB, BCL3, SMAD4, MEIS1, ADRB2, GADD45B, BDNF, MGP, INHBA, FMO4, WT1, VSIG2, GADD45A, AKAP12, SLC8A1, DST, THSD4, CADPS2, EDN1, SLC1A2,
PIGU, ANGPT1, PRKCE, RELA, GLI2, CHD6, SYTL2, APOE, DPYSL2, JAK2, CDKN2A, CACNA1A, BTG1, DUSP6, ZEB1, CP, TNF, CCN1, COL1A2, NEDD4L, PRKG1, DHX15, TGFBI
